ZNF853 (zinc finger protein 853)
Homo sapiens, ChEA3 tissue library, liver

Content: genes co-expressed with the factor in samples of this tissue

Co-expressed genes (300):
C1GALT1C1L, CERS1, KRTAP21-4P, IGHVII-1-1, RCOR2, ADRA2C, AIRE, REXO1L11P, NT5DC2, SLC29A4, AP000244.11, RP5-884M20.4, CCNB3, GAREM2, AP000567.27, DUX4L4, RNF216, PDIA2, CASKIN1, MACROH2A2, MAGEE1, ARID3A, PYCR1, ELOBP2, MAMSTR,
ROBO1, MEX3D, CARM1, ZNF496, KRTAP19-2, GDF10, LZTS2, BCAM, PLCG1, RP11-728D14.6, CTD-2272G21.1, AC006499.7, TSPYL3, FZD9, RP11-178C3.8, RP11-274M17.1, ZNF74, SMARCA4, GDF1, CCDC97, PIK3R2, GNA12, KIF7, FAM197Y4, GRIK4,
ZNF503, AP000949.1, CTB-50L17.10, ZBTB12, BTBD2, NRSN2, SPATA31A1, STRN4, OR14J1, IGDCC4, TTYH3, EMILIN3, NEURL2, SALL2, LRP4, GLI1, GLP1R, TBX4, FKRP, TMEM184B, ETV5, MAP7D2, BRF2, PNMA8A, MAP4K4,
RANBP3, TTLL4, CHST10, FOXP4, PKN1, KRTAP20-3, NCOA5, SERPINH1, RP11-261B23.1, RP11-328P23.3, KRTAP21-3, RP11-611L7.2, POU2AF3, MARK4, RBM15B, RP11-272M24.2, INTS15, ZNF777, NAT14, LLGL1, FZD7, CTBP1, ZNF607, KRTAP20-2, CCDC154,
CSNK1G2, ZNF71, ANK2, IGF2BP1, NFYA, EXOC7, PRDM11, MEOX2, IRF2BP1, COL2A1, SLC7A10, COL11A2, ATG13, ZNF358, ADGRA2, FAM166AP7, CMTM3, FBXW8, IGF2, MEX3A, GNA11, RELN, ABR, ABCC10, HOXA3,
AP000936.5, SLC1A4, FAM168B, CCDC8, FGF20, FAM171A2, CELF3, CKAP4, ACTR8, CPSF1, MXRA8, WIZ, ZNF77, B3GALT6, SMARCB1, USP11, FBXO10, CCDC102A, B4GAT1, CPNE1, ARHGAP1, NOP53, MEGF8, PDZRN3, ATP5PBP5,
ZNF362, FBXL12, RASL11B, RAI1, IP6K1, RPS5, TRPC1, HRC, ATP8B2, KHSRP, DCTN1, ZBED4, PCBP4, NACAD, ERF, SMG6, TNPO2, TMEM237, FAM222A, LHFPL1, TMEM201, MAP3K7, APBB1, PLAGL2, RP11-108N13.1,
GLG1, UBFD1, PTGDR2, CUL7, RP11-501C14.7, SOX8, H2AX, COL26A1, MPZL1, TMEM132C, SUPT3H, TRIM71, PPP1R37, ADAM11, PRAG1, EXT2, SPMIP4, ARHGEF17, SOX12, CH17-164J11.1, XPO5, AP3D1, USP22, TSPAN5, HNRNPUL1,
RPL23, FGFBP3, SLC39A13, MAP2K2, KRABD3, POLR3D, TGIF2, TRIM28, DNAAF5, RXFP3, HIC2, FRAS1, SSC4D, CYTH3, SV2A, ROBO3, FGFR3, LGR5, ZNF324B, HDLBP, DPF2, CREB3L1, CTHRC1, CEP131, AZIN2,
SH3GL1, IRS1, SPOCK3, RP11-168A11.4, ATXN7L3, RFLNA, B3GNT9, USP42, IGFBPL1, EIF4EBP2P3, SEPTIN9, GRID2IP, BFSP1, ZNF579, ZNF781, CLIP2, CAMSAP3, RALY, CNN2, MIER2, NR2F6, EIF3L, ZNF516, ISYNA1, DGKK,
NXPH3, ZNF319, PANX3, EFNA2, RP11-697E23.1, KLKP1, TIGD5, TMEM240, EHMT2, CHN1, DAGLA, LEF1, CFAP144, CD276, MAD1L1, STK25, SP5, CHSY1, ARSI, ANTXR1, EIF3B, MEX3C, SDK1, CBARP, COL16A1,
ILF3, CNR1, FIBIN, BRPF3, B4GALT2, GNG4, AC074141.1, RASL10B, MED16, TRMT112P7, SGCG, MBD3, NXN, TLX2, HOMER3, AC072052.7, RP4-595K12.2, PLEKHG4, DGKZ, SIX1, SOBP, PRSS35, CD8B2, CTF1, PPP6R1
